# Symmetric Diabetic Proximal Motor Neuropathy

Organism: Homo sapiens
Source: Enrichr library DisGeNET
Set type: genes associated with a disease
Resource: https://www.disgenet.org

Genes (14):
TGFB1, GRM5, MMP2, INSR, SGK1, TLR4, NTF3, MMP9, CAT, MME, LEPR, CHRM2, CASP3, HGF
